diphosphoinositol polyphosphate catabolic process
Arabidopsis thaliana, Gene Ontology annotations

The chemical reactions and pathways resulting in the breakdown of a diphosphoinositol polyphosphate, 1,2,3,4,5,6-cyclohexanehexol with one or more diphosphate groups and multiple monophosphate groups attached.

Identifier: GO:0071544
Synonyms: diphosphoinositol polyphosphate breakdown; diphosphoinositol polyphosphate catabolism; diphosphoinositol polyphosphate degradation
Parent terms: is a diphosphoinositol polyphosphate metabolic process; is a inositol phosphate catabolic process
Aspect: biological process
Evidence codes: IBA biological aspect of ancestor

Genes annotated directly: involved in, IBA (7):
- NUDT12 (nudix hydrolase homolog 12)
- NUDT16 (nudix hydrolase homolog 16)
- NUDT17 (nudix hydrolase homolog 17)
- NUDT18 (nudix hydrolase homolog 18)
- NUDT21 (nudix hydrolase homolog 21)
- NUDT4 (nudix hydrolase homolog 4)
- NUDX13 (nudix hydrolase homolog 13)
